Organism: Xenopus tropicalis
Source: Alliance of Genome Resources disease annotations (part 2 of 2)
Further genes annotated only to more specific terms: 402
Evidence codes: IEA electronic annotation

Associated genes, continued:
- jak3 (Janus kinase 3 (a protein tyrosine kinase, leukocyte)): marker via orthology, IEA based on Jak3 (Rno)
- kcna2: marker via orthology, IEA based on Kcna2 (Rno)
- kcna5: marker via orthology, IEA based on Kcna5 (Rno)
- kcne2: marker via orthology, IEA based on Kcne2 (Rno)
- kcnj11: implicated via orthology, IEA based on KCNJ11 (Hsa) | marker via orthology, IEA based on Kcnj11 (Rno)
- kcnma1: marker via orthology, IEA based on Kcnma1 (Rno)
- kcnmb1: marker via orthology, IEA based on Kcnmb1 (Rno)
- kcnn4: marker via orthology, IEA based on Kcnn4 (Rno)
- kdm6a: marker via orthology, IEA based on Kdm6a (Rno)
- kdr: marker via orthology, IEA based on Kdr (Rno)
- kdrl (kinase insert domain receptor like): marker via orthology, IEA based on Flt1 (Rno)
- khk: marker via orthology, IEA based on Khk (Rno)
- kif1a: marker via orthology, IEA based on Kif1a (Rno)
- kif5b: marker via orthology, IEA based on Kif5b (Rno)
- kit: marker via orthology, IEA based on Kit (Rno)
- kmt5c: marker via orthology, IEA based on Kmt5c (Rno)
- lct.2: implicated via orthology, IEA based on Lct (Rno)
- ldlr: marker via orthology, IEA based on Ldlr (Rno)
- lep: implicated via orthology, IEA based on Lep (Rno)
- lgals3: marker via orthology, IEA based on Lgals3 (Rno)
- lipc: marker via orthology, IEA based on Lipc (Rno)
- litaf: marker via orthology, IEA based on Litaf (Rno)
- LOC100135405: implicated via orthology, IEA based on Comt (Rno)
- LOC100485189: marker via orthology, IEA based on Klk1 (Rno)
- LOC100485347: marker via orthology, IEA based on Klk1 (Rno)
- LOC100485927: marker via orthology, IEA based on Tlr2 (Rno)
- LOC100487533: marker via orthology, IEA based on Klk1 (Rno)
- LOC100487769: implicated via orthology, IEA based on Crp (Rno)
- LOC100487834: marker via orthology, IEA based on Aqp4 (Rno)
- LOC100488960: marker via orthology, IEA based on Mt1a (Rno), Mt2 (Rno)
- LOC100489587 (C-reactive protein): implicated via orthology, IEA based on Crp (Rno)
- LOC100489659: implicated via orthology, IEA based on Crp (Rno)
- LOC100489735: marker via orthology, IEA based on MMP3 (Hsa)
- LOC100489750: implicated via orthology, IEA based on Crp (Rno)
- LOC100490728: implicated via orthology, IEA based on HFE (Hsa)
- LOC100490829 (C-reactive protein): implicated via orthology, IEA based on Crp (Rno)
- LOC100491214: marker via orthology, IEA based on MMP10 (Hsa), MMP3 (Hsa)
- LOC100493184: marker via orthology, IEA based on Fcgbpl1 (Rno)
- LOC100494223: marker via orthology, IEA based on S100b (Rno)
- LOC100494295: implicated via orthology, IEA based on Bche (Rno)
- LOC100494645: implicated via orthology, IEA based on Crp (Rno)
- LOC100494743: marker via orthology, IEA based on ICAM1 (Hsa), Icam1 (Rno)
- LOC100494903: marker via orthology, IEA based on ICAM1 (Hsa), Icam1 (Rno)
- LOC100495918 (C-type natriuretic peptide 1): marker via orthology, IEA based on NPPB (Hsa)
- LOC100496158: marker via orthology, IEA based on Gsta4 (Rno)
- LOC100498625: marker via orthology, IEA based on Acot2 (Rno)
- LOC101730495: implicated via orthology, IEA based on Crp (Rno)
- LOC101730739: implicated via orthology, IEA based on Soat2 (Rno)
- LOC101731793: marker via orthology, IEA based on Umod (Rno)
- LOC101735171: marker via orthology, IEA based on Hbb-bt (Rno) | implicated via orthology, IEA based on HBB (Hsa); IEA based on Hbb-b1 (Rno)
- LOC105946938: marker via orthology, IEA based on Il1b (Rno)
- LOC108644479: implicated via orthology, IEA based on Crp (Rno)
- LOC108644500: marker via orthology, IEA based on Icam1 (Rno)
- LOC116407732: marker via orthology, IEA based on Umod (Rno)
- LOC116407809: marker via orthology, IEA based on Umod (Rno)
- LOC116407810: marker via orthology, IEA based on Umod (Rno)
- LOC116407811: marker via orthology, IEA based on Umod (Rno)
- LOC116407812: marker via orthology, IEA based on Umod (Rno)
- lpcat1: marker via orthology, IEA based on Lpcat1 (Rno)
- lpin1: marker via orthology, IEA based on Lpin1 (Rno)
- lpl (lipoprotein lipase): marker via orthology, IEA based on Lpl (Rno)
- lrp1: implicated via orthology, IEA based on Lrp1 (Rno)
- lrp2: marker via orthology, IEA based on Lrp2 (Rno)
- ltbp1: marker via orthology, IEA based on Ltbp1 (Rno)
- mafa (v-maf avian musculoaponeurotic fibrosarcoma oncogene homolog A): marker via orthology, IEA based on Mafa (Rno)
- map2k6: marker via orthology, IEA based on Map2k6 (Rno)
- map3k8: marker via orthology, IEA based on Map3k8 (Rno)
- mapk1 (mitogen-activated protein kinase 1): implicated via orthology, IEA based on Mapk1 (Rno)
- mapt: implicated via orthology, IEA based on Mapt (Rno)
- mas1: marker via orthology, IEA based on Mas1 (Rno)
- mas1l (MAS1 proto-oncogene like, G protein-coupled receptor): marker via orthology, IEA based on Mas1 (Rno)
- max: implicated via orthology, IEA based on mxl-3 (Cel)
- mbp: implicated via orthology, IEA based on Mbp (Rno)
- mdm2: marker via orthology, IEA based on Mdm2 (Rno)
- mef2a: marker via orthology, IEA based on Mef2a (Rno)
- mef2c: marker via orthology, IEA based on Mef2c (Rno)
- met: marker via orthology, IEA based on Met (Rno)
- mfn2: marker via orthology, IEA based on Mfn2 (Rno)
- MGC108147: implicated via orthology, IEA based on Crp (Rno)
- mhc1-uaa: implicated via orthology, IEA based on HFE (Hsa)
- mhc1-uba1.2: implicated via orthology, IEA based on HFE (Hsa)
- mhc1-uba12: implicated via orthology, IEA based on HFE (Hsa)
- mhc1-uba13 (major histocompatibility complex, class 1, UB alpha chain, subfamily 13, member 1): implicated via orthology, IEA based on HFE (Hsa)
- mhc1-uba13.2: implicated via orthology, IEA based on HFE (Hsa)
- mhc1-uba13.3: implicated via orthology, IEA based on HFE (Hsa)
- mhc1-uba13.4: implicated via orthology, IEA based on HFE (Hsa)
- mhc1-uba14: implicated via orthology, IEA based on HFE (Hsa)
- mhc1-uba15: implicated via orthology, IEA based on HFE (Hsa)
- mhc1-uba16: implicated via orthology, IEA based on HFE (Hsa)
- mhc1-uba16.2: implicated via orthology, IEA based on HFE (Hsa)
- mhc1-uba16.3: implicated via orthology, IEA based on HFE (Hsa)
- mhc1-uba2.2: implicated via orthology, IEA based on HFE (Hsa)
- mhc1-uba4: implicated via orthology, IEA based on HFE (Hsa)
- mhc1-uba5: implicated via orthology, IEA based on HFE (Hsa)
- mhc1-uba6: implicated via orthology, IEA based on HFE (Hsa)
- mhc1-uba7.2: implicated via orthology, IEA based on HFE (Hsa)
- mhc1-uba7.3: implicated via orthology, IEA based on HFE (Hsa)
- mhc1-uba7.4: implicated via orthology, IEA based on HFE (Hsa)
- mhc1-uba7.5: implicated via orthology, IEA based on HFE (Hsa)
- mhc1-uba7.6: implicated via orthology, IEA based on HFE (Hsa)
- mhc1-uca: implicated via orthology, IEA based on HFE (Hsa)
- mhc1-uda: implicated via orthology, IEA based on HFE (Hsa)
- mmp1: marker via orthology, IEA based on Mmp1 (Rno)
- mmp9.2: marker via orthology, IEA based on Mmp9 (Rno)
- mpo: marker via orthology, IEA based on Mpo (Rno)
- mr1l: implicated via orthology, IEA based on HFE (Hsa)
- mt3: marker via orthology, IEA based on Mt1a (Rno)
- mthfr: marker via orthology, IEA based on Mthfr (Rno) | implicated via orthology, IEA based on MTHFR (Hsa)
- mtor: implicated via orthology, IEA based on MTOR (Hsa), Mtor (Rno)
- mtr: marker via orthology, IEA based on Mtr (Rno)
- muc1: marker via orthology, IEA based on Muc1 (Rno)
- myc: marker via orthology, IEA based on Myc (Rno)
- nampt: marker via orthology, IEA based on Nampt (Rno)
- ncf2: implicated via orthology, IEA based on Ncf2 (Rno)
- ndufs2: marker via orthology, IEA based on Ndufs2 (Rno)
- ndufs3: marker via orthology, IEA based on Ndufs3 (Rno)
- nefh: marker via orthology, IEA based on Nefh (Rno)
- nefm: marker via orthology, IEA based on Nefm (Rno)
- nfe2l2: marker via orthology, IEA based on Nfe2l2 (Rno)
- nfkb2: marker via orthology, IEA based on Nfkb2 (Rno)
- nfkbia: implicated via orthology, IEA based on Nfkbia (Rno)
- ngf (nerve growth factor): marker via orthology, IEA based on Ngf (Rno)
- ngfr: marker via orthology, IEA based on Ngfr (Rno)
- nos1: implicated via orthology, IEA based on Nos1 (Rno)
- nos2: marker via orthology, IEA based on Nos2 (Rno)
- nos3: marker via orthology, IEA based on Nos3 (Rno)
- nox4: marker via orthology, IEA based on Nox4 (Rno)
- npc1l1: marker via orthology, IEA based on Npc1l1 (Rno)
- nppa (natriuretic peptide A): marker via orthology, IEA based on Nppa (Rno)
- npy: marker via orthology, IEA based on Npy (Rno)
- nr0b2 (nuclear receptor subfamily 0 group B member 2): marker via orthology, IEA based on Nr0b2 (Rno)
- nr1h4: marker via orthology, IEA based on Nr1h4 (Rno)
- nr1i3: marker via orthology, IEA based on Nr1i3 (Rno)
- nr3c1: marker via orthology, IEA based on Nr3c1 (Rno)
- nt5e: marker via orthology, IEA based on Nt5e (Rno)
- ntrk1: marker via orthology, IEA based on Ntrk1 (Rno)
- ntrk2: marker via orthology, IEA based on Ntrk2 (Rno)
- ntrk3: marker via orthology, IEA based on Ntrk3 (Rno)
- ogg1: marker via orthology, IEA based on Ogg1 (Rno)
- ogt: implicated via orthology, IEA based on Ogt (Rno), ogt-1 (Cel)
- oprk1: marker via orthology, IEA based on Oprk1 (Rno)
- oprm1: implicated via orthology, IEA based on Oprm1 (Rno)
- osbp: implicated via orthology, IEA based on Osbp (Rno)
- otc: marker via orthology, IEA based on Otc (Rno)
- oxct1: marker via orthology, IEA based on Oxct1 (Rno)
- pck1: implicated via orthology, IEA based on Pck1 (Rno)
- pcsk1: marker via orthology, IEA based on Pcsk1 (Rno)
- pcsk2: marker via orthology, IEA based on Pcsk2 (Rno)
- pde3a: marker via orthology, IEA based on Pde3a (Rno)
- pde5a (phosphodiesterase 5A): implicated via orthology, IEA based on Pde5a (Rno)
- pdgfb: marker via orthology, IEA based on Pdgfb (Rno)
- pdgfrb (platelet-derived growth factor receptor, beta polypeptide): marker via orthology, IEA based on Pdgfrb (Rno)
- pdp2 (pyruvate dehyrogenase phosphatase catalytic subunit 2): marker via orthology, IEA based on Pdp2 (Rno)
- pdx1: implicated via orthology, IEA based on PDX1 (Hsa), Pdx1 (Rno), pdx1 (Dre) | marker via orthology, IEA based on Pdx1 (Rno)
- pdyn (prodynorphin): marker via orthology, IEA based on Pdyn (Rno)
- pecam1 (platelet and endothelial cell adhesion molecule 1): marker via orthology, IEA based on Pecam1 (Rno)
- pemt: marker via orthology, IEA based on Pemt (Rno)
- pfas: marker via orthology, IEA based on Pfas (Rno)
- phka1: implicated via orthology, IEA based on Phka1 (Rno)
- phka2l: implicated via orthology, IEA based on Phka1 (Rno)
- pik3r1: marker via orthology, IEA based on Pik3r1 (Rno)
- pklr: marker via orthology, IEA based on Pklr (Rno)
- plcb3: marker via orthology, IEA based on Plcb3 (Rno)
- plcg1: marker via orthology, IEA based on Plcg1 (Rno)
- pln: marker via orthology, IEA based on Pln (Rno)
- pmp2: marker via orthology, IEA based on Fabp4 (Rno)
- pnmt: marker via orthology, IEA based on Pnmt (Rno)
- pnpla1: implicated via orthology, IEA based on atgl-1 (Cel)
- pnpla2: implicated via orthology, IEA based on atgl-1 (Cel)
- pnpla3 (patatin like phospholipase domain containing 3): implicated via orthology, IEA based on atgl-1 (Cel)
- polg (polymerase (DNA) gamma, catalytic subunit): marker via orthology, IEA based on Polg (Rno)
- pon2: implicated via orthology, IEA based on PON1 (Hsa)
- ppara: implicated via orthology, IEA based on Ppara (Mmu)
- ppard: marker via orthology, IEA based on Ppard (Rno)
- pparg: marker via orthology, IEA based on Pparg (Rno)
- ppargc1a: marker via orthology, IEA based on Ppargc1a (Rno)
- ppat (phosphoribosyl pyrophosphate amidotransferase): marker via orthology, IEA based on Ppat (Rno)
- prkaa1: implicated via orthology, IEA based on Prkaa1 (Rno)
- prkaa2 (protein kinase, AMP-activated, alpha 2 catalytic subunit): marker via orthology, IEA based on Prkaa2 (Rno)
- prkcb: marker via orthology, IEA based on Prkcb (Rno)
- prkcd: marker via orthology, IEA based on Prkcd (Rno)
- prkci: marker via orthology, IEA based on Prkci (Rno)
- prkg1: marker via orthology, IEA based on Prkg1 (Rno)
- prkra: marker via orthology, IEA based on Prkra (Rno)
- prom1: implicated via orthology, IEA based on Prom1 (Rno)
- pten: marker via orthology, IEA based on Pten (Rno)
- ptgds: marker via orthology, IEA based on Lcn2 (Rno)
- ptgis (prostaglandin I2 (prostacyclin) synthase): marker via orthology, IEA based on Ptgis (Rno)
- ptgs1: marker via orthology, IEA based on Ptgs1 (Rno)
- ptgs2 (prostaglandin-endoperoxide synthase 2): marker via orthology, IEA based on Ptgs2 (Rno)
- ptpn1: marker via orthology, IEA based on PTPN1 (Hsa)
- ptpn22: implicated via orthology, IEA based on PTPN22 (Hsa)
- ptprd: implicated via orthology, IEA based on PTPRD (Hsa)
- ptprn: implicated via orthology, IEA based on ida-1 (Cel)
- ptprn2: implicated via orthology, IEA based on ida-1 (Cel)
- ptpru: marker via orthology, IEA based on Ptpru (Rno)
- pygm: implicated via orthology, IEA based on Pygm (Rno)
- qdpr: marker via orthology, IEA based on Qdpr (Rno)
- ramp2: marker via orthology, IEA based on Ramp2 (Rno)
- rasgrf1 (Ras protein specific guanine nucleotide releasing factor 1): marker via orthology, IEA based on Rasgrf1 (Rno)
- rela: marker via orthology, IEA based on Rela (Rno)
- rfx6: implicated via orthology, IEA based on RFX6 (Hsa)
- rgn (regucalcin): marker via orthology, IEA based on Rgn (Rno)
- rhoa.2: implicated via orthology, IEA based on Rhoa (Rno)
- rhoc: implicated via orthology, IEA based on Rhoa (Rno)
- rpe65: marker via orthology, IEA based on Rpe65 (Rno)
- scap: marker via orthology, IEA based on Scap (Rno)
- scd: marker via orthology, IEA based on Scd (Rno)
- scnn1a: marker via orthology, IEA based on Scnn1a (Rno)
- scnn1b: marker via orthology, IEA based on Scnn1b (Rno)
- scnn1g: marker via orthology, IEA based on Scnn1g (Rno)
- scp2: marker via orthology, IEA based on Scp2 (Rno)
- selp: implicated via orthology, IEA based on Selp (Rno)
- serpinc1: implicated via orthology, IEA based on Serpinc1 (Rno)
- serpine1: implicated via orthology, IEA based on Serpine1 (Rno)
- serpinf1: marker via orthology, IEA based on Serpinf1 (Rno)
- shbg: marker via orthology, IEA based on SHBG (Hsa)
- si (sucrase-isomaltase): marker via orthology, IEA based on Si (Rno)
- sirt1 (sirtuin 1): implicated via orthology, IEA based on SIR2 (Sce) | marker via orthology, IEA based on Sirt1 (Rno)
- slc19a2: implicated via orthology, IEA based on SLC19A2 (Hsa)
- slc1a3: marker via orthology, IEA based on Slc1a3 (Rno)
- slc22a2: marker via orthology, IEA based on Slc22a2 (Rno) | implicated via orthology, IEA based on Slc22a1 (Rno)
- slc22a6: marker via orthology, IEA based on Slc22a12 (Rno)
- slc28a1: implicated via orthology, IEA based on Slc28a2 (Rno)
- slc28a3: implicated via orthology, IEA based on Slc28a3 (Rno)
- slc29a1 (solute carrier family 29 member 1 (Augustine blood group)): marker via orthology, IEA based on Slc29a1 (Rno)
- slc2a1: marker via orthology, IEA based on SLC2A1 (Hsa), Slc2a1 (Rno)
- slc2a2: marker via orthology, IEA based on Slc2a2 (Rno)
- slc2a3: marker via orthology, IEA based on SLC2A3 (Hsa), Slc2a3 (Rno)
- slc2a4: marker via orthology, IEA based on Slc2a4 (Rno)
- slc37a4: marker via orthology, IEA based on Slc37a4 (Rno)
- slc38a2: marker via orthology, IEA based on Slc38a2 (Rno)
- slc8a1: marker via orthology, IEA based on Slc8a1 (Rno)
- slc9a1: implicated via orthology, IEA based on Slc9a1 (Rno)
- slc9a3: implicated via orthology, IEA based on Slc9a3 (Rno)
- smad1: marker via orthology, IEA based on Smad1 (Rno)
- smarca4: marker via orthology, IEA based on Smarca4 (Rno)
- smpd1: implicated via orthology, IEA based on Smpd1 (Rno)
- soat2: implicated via orthology, IEA based on Soat2 (Rno)
- socs3: marker via orthology, IEA based on Socs3 (Rno)
- sod1 (superoxide dismutase 1): marker via orthology, IEA based on Sod1 (Rno)
- sod2: marker via orthology, IEA based on Sod2 (Rno)
- sod3: implicated via orthology, IEA based on SOD3 (Hsa)
- sord: marker via orthology, IEA based on Sord (Rno)
- sox2: marker via orthology, IEA based on Sox2 (Rno)
- srd5a2: marker via orthology, IEA based on Srd5a2 (Rno)
- srebf1: marker via orthology, IEA based on Srebf1 (Rno)
- sstr1: marker via orthology, IEA based on Sstr1 (Rno)
- sstr2: marker via orthology, IEA based on Sstr2 (Rno)
- sstr3: marker via orthology, IEA based on Sstr3 (Rno)
- sstr5: marker via orthology, IEA based on Sstr5 (Rno)
- star: marker via orthology, IEA based on Star (Rno)
- stat1: implicated via orthology, IEA based on Stat1 (Rno)
- stat3: marker via orthology, IEA based on Stat3 (Rno)
- stat3.2: marker via orthology, IEA based on Stat3 (Rno)
- stat5b: implicated via orthology, IEA based on Stat5b (Rno)
- stra6: marker via orthology, IEA based on Stra6 (Rno)
- tcf7l2: implicated via orthology, IEA based on TCF7L2 (Hsa)
- tdo2: marker via orthology, IEA based on Tdo2 (Rno)
- tert: marker via orthology, IEA based on Tert (Rno)
- tf: marker via orthology, IEA based on Tf (Rno)
- tgfb1: marker via orthology, IEA based on TGFB1 (Hsa), Tgfb1 (Rno)
- tgfb2: marker via orthology, IEA based on Tgfb2 (Rno)
- th: marker via orthology, IEA based on Th (Rno)
- thbs1: implicated via orthology, IEA based on Thbs1 (Rno)
- timm44: marker via orthology, IEA based on Timm44 (Rno)
- timp1: implicated via orthology, IEA based on TIMP1 (Hsa) | marker via orthology, IEA based on TIMP1 (Hsa), Timp1 (Rno)
- tjp1: marker via orthology, IEA based on Tjp1 (Rno)
- tlr2 (toll like receptor 2): marker via orthology, IEA based on Tlr2 (Rno)
- tnc: marker via orthology, IEA based on Tnc (Rno)
- tnf: marker via orthology, IEA based on Tnf (Rno)
- tnfrsf1a: marker via orthology, IEA based on Tnfrsf1a (Rno)
- tnfsf10: implicated via orthology, IEA based on TNFSF10 (Hsa) | marker via orthology, IEA based on Tnfsf10 (Rno)
- tomm40: marker via orthology, IEA based on Tomm40 (Rno)
- tomm70: marker via orthology, IEA based on Tomm70 (Rno)
- tp53: marker via orthology, IEA based on Tp53 (Rno)
- tp63: marker via orthology, IEA based on Tp63 (Rno)
- tpi1: marker via orthology, IEA based on Tpi1 (Rno)
- trex2: marker via orthology, IEA based on Trex2 (Rno)
- trpc1: marker via orthology, IEA based on Trpc1 (Rno)
- tsc2: marker via orthology, IEA based on Tsc2 (Rno)
- twnk: marker via orthology, IEA based on Twnk (Rno)
- txn2: marker via orthology, IEA based on Txn2 (Rno)
- txnip: marker via orthology, IEA based on Txnip (Rno)
- txnrd1: marker via orthology, IEA based on Txnrd1 (Rno)
- txnrd2: marker via orthology, IEA based on Txnrd2 (Rno)
- uchl5: marker via orthology, IEA based on Uchl5 (Rno)
- uck2: marker via orthology, IEA based on Uck2 (Rno)
- ucp2: marker via orthology, IEA based on Ucp2 (Rno)
- ucp3: implicated via orthology, IEA based on UCP3 (Hsa) | marker via orthology, IEA based on Ucp3 (Rno)
- ugt2a1: marker via orthology, IEA based on Ugt2b1 (Rno)
- umod.3: marker via orthology, IEA based on Umod (Rno)
- umps: marker via orthology, IEA based on Umps (Rno)
- uprt: marker via orthology, IEA based on Uprt (Rno)
- uts2r: implicated via orthology, IEA based on Uts2r (Rno)
- vcam1 (vascular cell adhesion molecule 1): marker via orthology, IEA based on Vcam1 (Rno)
- vdac1: marker via orthology, IEA based on Vdac1 (Rno)
- vdr: implicated via orthology, IEA based on VDR (Hsa)
- vegfa: marker via orthology, IEA based on Vegfa (Rno)
- vegfb: marker via orthology, IEA based on Vegfa (Rno)
- vim: marker via orthology, IEA based on VIM (Hsa)
- vldlr: marker via orthology, IEA based on Vldlr (Rno)
- vwf: marker via orthology, IEA based on Vwf (Rno)
- wdr35: marker via orthology, IEA based on Wdr35 (Rno)
- wfs1: implicated via orthology, IEA based on Wfs1 (Rno); IEA based on WFS1 (Hsa)
- XB22062350: implicated via orthology, IEA based on NAT2 (Hsa)
- XB5745823: implicated via orthology, IEA based on HBB (Hsa)
- XB5810166: implicated via orthology, IEA based on Crp (Rno)
- XB5857568: implicated via orthology, IEA based on Apoa1 (Rno)
- XB5886928: implicated via orthology, IEA based on Crp (Rno)
- XB5909790: marker via orthology, IEA based on Txn1 (Rno)
- xdh: marker via orthology, IEA based on Xdh (Rno)

Disease: diabetes mellitus
A glucose metabolism disease that is characterized by chronic hyperglycaemia with disturbances of carbohydrate, fat and protein metabolism resulting from defects in insulin secretion, insulin action, or both.
Identifier: DOID:9351
Synonyms: diabetes
Parent terms: is a endocrine system disease; is a glucose metabolism disease
Child terms with annotated genes: Donohue syndrome (1); maturity-onset diabetes of the young (19); microcephaly, epilepsy, and diabetes syndrome (2); thiamine-responsive megaloblastic anemia syndrome (5); pancreatic hypoplasia-diabetes-congenital heart disease syndrome (1); Woodhouse-Sakati syndrome (1); gestational diabetes (55); prediabetes syndrome (16); neonatal diabetes mellitus (14); Diabetes Complications (244); type 2 diabetes mellitus (561); type 1 diabetes mellitus (182)
